Renin Induced Hypertension
Homo sapiens, Harmonizome dataset DisGeNET Gene-Disease Associations

Link: https://www.disgenet.org/browser/0/1/0/C0597854
Set type: disease
Association: gene-disease associations curated from genetic association studies
Measurement: genetic association by data aggregation from genome-wide association and other genetic association studies

Genes (11):
BRS3, LPAR2, ADRA2B, SSTR4, CXCR6, SUCNR1, ACKR3, AGT, GPR42, EDNRA, ADRA1A
